Panel: Metabolic Disorders Superpanel (part 6 of 6)
Species: Homo sapiens
Database: PanelApp Australia gene panels (green: diagnostic grade; amber: borderline; red: low evidence)
Parent terms: is a Metabolic disorders

Genes on the panel, continued:
- SLC25A36: green, (biallelic; Hyperinsulinemic hypoglycemia, familial, 8 - MIM#620211) PMID:34971397 PMID:34576089
- SLC25A38: green, (biallelic; 205950 Anemia, sideroblastic, 2, pyridoxine-refractory; Sideroblastic anaemia - increased serum ferritin) PMID:21393332 PMID:19412178; (biallelic; Anemia, sideroblastic, 2, pyridoxine-refractory, MIM#	205950) PMID:19412178
- SLC25A4: green, (both monoallelic and biallelic; Mitochondrial DNA depletion syndrome 12A (cardiomyopathic type) AD, MIM#617184; Mitochondrial DNA depletion syndrome 12B (cardiomyopathic type) AR, MIM#615418) PMID:30046662 PMID:30013777
- SLC25A42: green, (biallelic; Metabolic crises, recurrent, with variable encephalomyopathic features and neurologic regression , MIM#618416) PMID:26541337 PMID:29327420
- SLC25A46: green, (biallelic; Neuropathy, hereditary motor and sensory, type VIB, MIM# 616505; Pontocerebellar hypoplasia, type 1E, MIM# 619303) PMID:30178502 PMID:26168012
- SLC26A2: amber, (biallelic; Skeletal dysplasia (various)) PMID:11241838
- SLC27A5: red, (biallelic; Bile acid-CoA ligase deficiency; Disorders of bile acid biosynthesis) PMID:22089923 PMID:27604308
- SLC29A1: red, (biallelic; Disorders of ectonucleotide and nucleic acid metabolism; Equilibrative nucleoside transporter 1 deficiency MONDO:0019052) PMID:35955904 PMID:25896650
- SLC29A3 (solute carrier family 29 member 3): green, (biallelic; Disorders of ectonucleotide and nucleic acid metabolism; H syndrome MONDO:0011273) PMID:22238637 PMID:18940313; (biallelic; Histiocytosis-lymphadenopathy plus syndrome, MIM#602782) PMID:19336477 PMID:22238637
- SLC2A1: green, (both monoallelic and biallelic; GLUT1 deficiency syndrome 1, infantile onset, severe, 606777; GLUT1 deficiency syndrome 2, childhood onset, 612126)
- SLC2A10: green, (biallelic; Arterial tortuosity syndrome MONDO:0008818; Other disorders of vitamin metabolism)
- SLC2A2: green, (biallelic; Fanconi-Bickel syndrome, MIM#	227810) PMID:22831748; (biallelic; Fanconi-Bickel syndrome (MIM#227810)) PMID:30950137 PMID:22145468
- SLC2A9: green, (biallelic; hereditary renal hypouricemia MONDO:0009071; Disorders of purine metabolism) PMID:19926891 PMID:19026395
- SLC30A10: green, (biallelic; Hypermanganesemia with dystonia 1, MIM#	613280) PMID:22341972; (biallelic; hypermanganesemia syndrome MONDO:0013208; Disorders of magnesium metabolism)
- SLC30A2: green, (monoallelic; Zinc deficiency, transient neonatal , MIM#608118; Disorders of zinc metabolism)
- SLC30A9: green, (biallelic; Birk-Landau-Perez syndrome (MIM#617595); Disorders of zinc metabolism) PMID:37041080
- SLC31A1: green, (biallelic; Neurodegeneration and seizures due to copper transport defect, MIM# 620306) PMID:35913762 PMID:36562171
- SLC33A1: green, (biallelic; Disorders of copper metabolism; Huppke-Brendel syndrome MONDO:0013772) PMID:31194315
- SLC35A1: green, (biallelic; Congenital disorder of glycosylation, type IIf, MIM# 603585) PMID:28856833 PMID:23873973
- SLC35A2: green, (x-linked; Congenital disorder of glycosylation, type IIm (MIM #300896)) PMID:23561849 PMID:24115232
- SLC35A3: green, (biallelic; Arthrogryposis, mental retardation, and seizures OMIM #615553; Skeletal dysplasia) PMID:28328131 PMID:24031089
- SLC35C1: green, (biallelic; Congenital disorder of glycosylation, type IIc, MIM# 266265, MONDO:0009953) PMID:11326279 PMID:12116250
- SLC35D1: green, (biallelic; Schneckenbecken dysplasia 269250, MONDO:0010013; O-xylosyl/N-acetylgalactosaminylglycan synthesis deficiencies (Disorders of protein O-glycosylation)) PMID:17952091 PMID:19508970
- SLC36A2 (solute carrier family 36 member 2): amber, (both monoallelic and biallelic; Hyperglycinuria MIM#138500; Iminoglycinuria, digenic MIM#242600) PMID:19033659 PMID:26141664 | red, (both monoallelic and biallelic; iminoglycinuria MONDO:0009448) PMID:19033659 PMID:26141664
- SLC37A4: green, (biallelic; Glycogen storage disease Ib (MIM#232220); Glycogen storage disease Ic (MIM#232240)) PMID:28224773 PMID:31508908; (monoallelic; Congenital disorder of glycosylation, type IIw, MIM# 619525) PMID:32884905 PMID:33728255
- SLC38A8: green, (biallelic; foveal hypoplasia - optic nerve decussation defect - anterior segment dysgenesis syndrome MONDO:0012216) PMID:32744312 PMID:24290379
- SLC39A13: green, (biallelic; Ehlers-Danlos syndrome, spondylocheirodysplastic type MONDO:0012873; Disorders of zinc metabolism)
- SLC39A14: green, (biallelic; hypermanganesemia with dystonia 2 MONDO:0014864; Disorders of magnesium metabolism); (biallelic; Hypermanganesemia with dystonia 2, MIM#	617013) PMID:27231142 PMID:29685658
- SLC39A4: green, (biallelic; acrodermatitis enteropathica MONDO:0008713; Disorders of zinc metabolism) PMID:19370757; (biallelic; Acrodermatitis enteropathica MIM#201100; (Disorder of zinc metabolism)) PMID:27604308 PMID:12068297
- SLC39A8: green, (biallelic; SLC39A8-CDG MONDO:0014746; Other disorders of trace element metabolism); (biallelic; Congenital disorder of glycosylation, type IIn , MIM#616721) PMID:26637978 PMID:26637979 | amber, (biallelic; Congenital disorder of glycosylation, type IIn	MIM#616721) PMID:29453449 PMID:27995398
- SLC3A1: green, (biallelic; cystinuria MONDO:0009067) PMID:8054986 PMID:16374432
- SLC40A1: green, (monoallelic; 606069 HEMOCHROMATOSIS, TYPE 4; HFE4) PMID:16351644 PMID:11431687 | red, (monoallelic; Hemochromatosis, type 4, MIM# 606069) PMID:34601591 PMID:33341511
- SLC46A1: green, (biallelic; Hereditary folate malabsorption MONDO:0009238; Disorders of folate metabolism) PMID:17129779 PMID:7446347; (biallelic; Folate malabsorption, hereditary, MIM#	229050) PMID:17446347 PMID:17129779
- SLC52A2: green, (biallelic; Brown-Vialetto-Van Laere syndrome 2, MIM#	614707); (biallelic; Brown-Vialetto-van Laere syndrome 2 MONDO:0013867; Disorders of riboflavin metabolism) PMID:26973221; (biallelic; Brown-Vialetto-Van Laere syndrome 2 MIM#614707) PMID:29053833 PMID:29193829
- SLC52A3 (solute carrier family 52 member 3): green, (biallelic; Disorders of riboflavin metabolism; Brown-Vialetto-van Laere syndrome 1 MONDO:0024537) PMID:26973221; (biallelic; Brown-Vialetto-Van Laere syndrome 1 MIM#211530) PMID:29053833 PMID:29193829; (biallelic; Brown-Vialetto-Van Laere syndrome 1, MIM#	211530)
- SLC5A1: green, (biallelic; Glucose/galactose malabsorption MIM# 606824; (Disorders of glucose transport)) PMID:27604308 PMID:2008213
- SLC5A6: green, (biallelic; Neurodegeneration, infantile-onset, biotin-responsive, MIM# 618973) PMID:29669219 PMID:23104561
- SLC6A1: green, (monoallelic; Myoclonic-atonic epilepsy MONDO:0014633) PMID:34028503
- SLC6A19: green, (both monoallelic and biallelic; Hartnup disorder, MIM#	234500; Hyperglycinuria, MIM#	138500); (biallelic; Hartnup disease MONDO:0009324) PMID:15286787 PMID:15286788
- SLC6A20 (solute carrier family 6 member 20): red, (monoallelic; Hyperglycinuria MONDO:0007677) PMID:36820062 PMID:19033659
- SLC6A3: green, (biallelic; Parkinsonism-dystonia, infantile, 1, MIM# 613135) PMID:21112253
- SLC6A5: green, (both monoallelic and biallelic; Hyperekplexia 3, MIM# 614618) PMID:16751771
- SLC6A6: green, (biallelic; Hypotaurinemic retinal degeneration and cardiomyopathy MMI#145350) PMID:31903486 PMID:31345061
- SLC6A8 (solute carrier family 6 member 8): green, (x-linked; Cerebral creatine deficiency syndrome 1, MIM#	300352) PMID:27604308 PMID:16738945; (x-linked; creatine transporter deficiency MONDO:0010305) PMID:27604308 PMID:16738945
- SLC6A9: green, (biallelic; Atypical glycine encephalopathy MONDO:0015010; Glycine neurotransmitter disorders) PMID:27481395 PMID:27773429
- SLC7A5: red, (unknown; Large neutral amino acid transporter deficiency (MIM#600182)) PMID:29884839
- SLC7A7: green, (biallelic; Lysinuric protein intolerance 222700) PMID:10080182 PMID:18716612; (biallelic; lysinuric protein intolerance MONDO:0009109) PMID:10080182 PMID:10080183
- SLC7A9 (solute carrier family 7 member 9): green, (biallelic; cystinuria MONDO:0009067) PMID:23532419 PMID:16609684
- SLC9A7: amber, (x-linked; Intellectual developmental disorder, X-linked 108, OMIM #301024) PMID:30335141
- SLCO1B1: green, (other; Rotor syndrome MONDO:0009379 (MIM#237450), Disorders of bilirubin metabolism and biliary transport)
- SLCO1B3: green, (other; Rotor syndrome MONDO:0009379 (MIM#237450), Disorders of bilirubin metabolism and biliary transport)
- SLIRP: red, (biallelic; Mitochondrial encephalomyopathy with complex I and IV deficiency) PMID:34426662
- SMDT1 (single-pass membrane protein with aspartate rich tail 1): amber, (biallelic; Mitochondrial disease, MONDO:0044970, SMDT1-related) PMID:37454773
- SMPD1: green, (biallelic; Niemann-Pick disease, type A, MIM# 257200; MONDO:0009756) PMID:32292456 PMID:32280632
- SMPD4: green, (biallelic; Neurodevelopmental disorder with microcephaly, arthrogryposis, and structural brain anomalies MIM#618622)
- SNX14: green, (biallelic; Disorders of autophagy; autosomal recessive spinocerebellar ataxia 20 MONDO:0014601) PMID:34130600 PMID:29884839
- SPG11: green, (biallelic; Disorders of autophagy; hereditary spastic paraplegia 11 MONDO:0011445) PMID:37871017 PMID:37709208
- SPG7: green, (biallelic; Spastic paraplegia 7, autosomal recessive, MIM# 607259; Autosomal dominant mitochondrial disease, MONDO:MONDO:0044970) PMID:9635427 PMID:9635427
- SPNS1: green, (biallelic; Lysosomal disorder, SPNS1-related, MONDO:0002561) PMID:40608416 PMID:38451736
- SPR: green, (biallelic; Dystonia, dopa-responsive, due to sepiapterin reductase deficiency 612716) PMID:22522443; (biallelic; dopa-responsive dystonia due to sepiapterin reductase deficiency MONDO:0012994) PMID:33903016
- SPTLC1: green, (monoallelic; Neuropathy, hereditary sensory and autonomic, type IA, MIM#	162400; Serine palmitoyl transferase deficiency (Disorders of complex lipid synthesis)) PMID:27604308 PMID:20097765
- SPTLC2: green, (monoallelic; Neuropathy, hereditary sensory and autonomic, type IC, MIM#	613640; Serine palmitoyl transferase deficiency (Disorders of complex lipid synthesis)) PMID:27604308 PMID:20920666
- SQOR: amber, (biallelic; Leigh-like disorder; Sulfide:quinone oxidoreductase deficiency (SQORD), MIM#619221) PMID:32160317
- SRD5A3: green, (biallelic; Congenital disorder of glycosylation, type Iq, MIM# 612379; Kahrizi syndrome, MIM# 612713) PMID:32424323
- SSBP1: green, (both monoallelic and biallelic; Optic atrophy with or without extraocular phenotypes; Optic atrophy-13 with retinal and foveal abnormalities, MIM#165510) PMID:31298765 PMID:31479473
- SSR3: amber, (biallelic; Congenital disorder of glycosylation) PMID:30945312
- SSR4: green, (x-linked; Congenital disorder of glycosylation, type Iy, MIM#300934)
- ST3GAL3: green, (biallelic; Intellectual disability, autosomal recessive 12 MIM# 611090) PMID:23252400 PMID:21907012
- ST3GAL5: green, (biallelic; Salt and pepper developmental regression syndrome 609056; GM3 synthase deficiency, MONDO:0018274) PMID:23436467 PMID:22990144
- STAB1: green, (biallelic; Hyperferritinemia, MIM# 620729) PMID:37490907 PMID:28052375
- STAP1: red, (monoallelic; Familial hypercholesterolemia MONDO:0005439) PMID:31809983 PMID:31996024
- STAT1: green, (monoallelic; autoimmune enteropathy and endocrinopathy - susceptibility to chronic infections syndrome MONDO:0013599) PMID:23534974 PMID:33027576
- STAT2: green, (biallelic; Immunodeficiency 44, MIM# 616636) PMID:23391734 PMID:26122121
- STAT3: green, (monoallelic; STAT3-related early-onset multisystem autoimmune disease MONDO:0014414) PMID:25038750 PMID:25359994
- STEAP3: red, (both monoallelic and biallelic; Severe congenital hypochromic anemia with ringed sideroblasts, MONDO:0014094) PMID:22031863 PMID:25515317
- STING1: green, (monoallelic; STING-associated vasculopathy with onset in infancy MONDO:0014405) PMID:25029335 PMID:25401470
- STRA6: amber, (biallelic; Matthew-Wood syndrome MONDO:0011010; Other disorders of vitamin metabolism)
- STS: green, (x-linked; Ichthyosis, X-linked	308100; Sterol metabolism disorder)
- STT3A: green, (both monoallelic and biallelic; Congenital disorder of glycosylation, type Iw, AR, OMIM #615596; Congenital disorder of glycosylation, type Iw, autosomal dominant, MIM# 619714) PMID:23842455 PMID:30701557
- STT3B: red, (biallelic; Congenital disorder of glycosylation, type Ix 615597) PMID:23842455
- STX5: amber, (biallelic; congenital disorder of glycosylation MONDO#0015286, STX5-related) PMID:34711829
- SUCLA2: green, (biallelic; Mitochondrial DNA depletion syndrome 5 (encephalomyopathic with or without methylmalonic aciduria), MIM# 612073, MONDO:0012791) PMID:15877282 PMID:17287286
- SUCLG1 (succinate-CoA ligase GDP/ADP-forming subunit alpha): green, (biallelic; Mitochondrial DNA depletion syndrome 9 (encephalomyopathic type with methylmalonic aciduria) MIM#245400) PMID:33230783 PMID:28358460
- SUCLG2 (succinate-CoA ligase GDP-forming subunit beta): red, (monoallelic; Mitochondrial disease, MONDO:0044970) PMID:33484326
- SUGCT: amber, (biallelic; glutaric acidemia type 3 MONDO:0009283) PMID:18926513 PMID:28766179; (biallelic; Glutaric aciduria III MIM#231690; Organic acidurias) PMID:28766179 PMID:18926513
- SUMF1: green, (biallelic; Multiple sulfatase deficiency (MIM#272200)) PMID:17360554 PMID:25885655
- SUOX: green, (biallelic; Sulfite oxidase deficiency, MIM#	272300) PMID:9428520 PMID:15952210; (biallelic; isolated sulfite oxidase deficiency MONDO:0010089) PMID:28980090
- SUPV3L1 (Suv3 like RNA helicase): green, (biallelic; Mitochondrial disease, MONDO:0044970, SUPV3L1-related) PMID:39596606 PMID:35023579
- SURF1: green, (biallelic; Charcot-Marie-Tooth disease, type 4K MIM#616684; Mitochondrial complex IV deficiency, nuclear type 1 MIM#220110) PMID:9843204 PMID:9837813
- TACO1: green, (biallelic; Mitochondrial complex IV deficiency, nuclear type 8, MIM#	619052) PMID:19503089 PMID:20727754
- TAFAZZIN: green, (x-linked; 3-methylglutaconic aciduria MONDO:0017359) PMID:29152456; (x-linked; Barth syndrome, MIM# 302060)
- TALDO1: green, (biallelic; Transaldolase deficiency	, MIM#606003)
- TAMM41: green, (biallelic; Combined oxidative phosphorylation deficiency-56 (COXPD56), MIM#620139; hypotonia) PMID:35321494 PMID:29253589
- TANGO2: green, (biallelic; Metabolic encephalomyopathic crises, recurrent, with rhabdomyolysis, cardiac arrhythmias, and neurodegeneration, MIM#	616878)
- TARS2: green, (biallelic; Combined oxidative phosphorylation deficiency 21, MIM# 615918) PMID:24827421 PMID:26811336 | amber, (biallelic; Combined oxidative phosphorylation defect type 21, MONDO:0014398) PMID:39509107
- TAT: green, (biallelic; Tyrosinemia, type II, MIM#	276600); (biallelic; tyrosinemia type II MONDO:0010160) PMID:9544843 PMID:16917729
- TBK1: green, (monoallelic; frontotemporal dementia with motor neuron disease MONDO:0017161; Disorders of autophagy) PMID:38168426 PMID:38517332
- TCN1: amber, (biallelic; transcobalamin I deficiency MONDO:0008659) PMID:19686235
- TCN2: green, (biallelic; Transcobalamin II deficiency, 275350) PMID:19373259
- TDO2: red, (biallelic; familial hypertryptophanemia MONDO:0010907) PMID:28285122; (biallelic; Hypertryptophanemia MIM#600627; Disorders of histidine, tryptophan or lysine metabolism) PMID:28285122 PMID:27604308
- TECPR2: green, (biallelic; Disorders of autophagy; hereditary spastic paraplegia 49 MONDO:0014016) PMID:33213269 PMID:34130600
- TEFM: green, (biallelic; Combined oxidative phosphorylation deficiency 58, MIM# 620451) PMID:36823193
- TF: green, (biallelic; 209300 Atransferrinemia; 209300 Atransferrinemia, Hypoferritinaemia) PMID:15466165 PMID:11110675
- TFAM: green, (biallelic; Mitochondrial DNA depletion syndrome 15 (hepatocerebral type)	MIM#617156) PMID:27448789 PMID:29021295
- TFR2: green, (biallelic; 604250 Hemochromatosis, type 3; HFE3) PMID:11313241 PMID:10802645 | red, (biallelic; Hemochromatosis, type 3 604250) PMID:10802645 PMID:12130528
- TFRC: amber, (biallelic; Disorders of iron metabolism; TFRC-related combined immunodeficiency MONDO:0014760) PMID:26642240
- TH: green, (biallelic; tyrosine hydroxylase deficiency MONDO:0100064) PMID:30383639 PMID:29225908; (biallelic; Segawa syndrome, recessive , MIM#605407) PMID:17696123 PMID:11246459
- THAP11: red, (biallelic; Methylmalonic aciduria, cblC type-like, MIM# 620940; Inborn disorder of cobalamin metabolism and transport, MONDO:0019220, THAP11-related) PMID:28449119
- TIMCC: red, (monoallelic; Meniere's disease) PMID:40714634
- TIMM22: amber, (biallelic; Mitochondrial disease, MONDO:0044970, TIMM22-related) PMID:30452684
- TIMM29: red, (biallelic; Sengers syndrome MONDO:0008922, TIMM29-related) PMID:40022150
- TIMM50: green, (biallelic; 3-methylglutaconic aciduria, type IX, MIM# 617698) PMID:27573165 PMID:32369862
- TIMM8A: green, (x-linked; Mohr-Tranebjaerg syndrome, MIM# 304700) PMID:11803487 PMID:11405816
- TIMMDC1: green, (biallelic; Mitochondrial complex I deficiency, nuclear type 31 MIM#618251) PMID:28604674 PMID:30981218
- TK2: green, (biallelic; Mitochondrial DNA depletion syndrome 2 (myopathic type), MIM# 609560; Progressive external ophthalmoplegia with mitochondrial DNA deletions, autosomal recessive) PMID:11687801 PMID:12391347
- TMEM126A: green, (biallelic; Disorders of complex I subunits and assembly factors; autosomal recessive optic atrophy, OPA7 type MONDO:0013069) PMID:29884839 PMID:33879611
- TMEM126B: green, (biallelic; Mitochondrial complex I deficiency, nuclear type 29, MIM# 618250) PMID:27374774 PMID:27374773
- TMEM165: green, (biallelic; Congenital disorder of glycosylation, type IIk, MIM# 614727; TMEM165-CDG, MONDO:0013870) PMID:22683087 PMID:28323990
- TMEM167A: green, (biallelic; Microcephaly, epilepsy, and diabetes syndrome MONDO:0100328, TMEM167A-related)
- TMEM65: amber, (biallelic; Mitochondrial disease, MONDO:0044970, TMEM65-related) PMID:28295037 PMID:41980949
- TMEM70: green, (biallelic; Mitochondrial complex V (ATP synthase) deficiency, nuclear type 2	614052) PMID:26550569 PMID:21147908; (biallelic; Mitochondrial complex V (ATP synthase) deficiency, nuclear type 2, MIM# 614052) PMID:18953340 PMID:21147908
- TMPRSS6: green, (biallelic; IRIDA; 206200 Iron-refractory iron deficiency anemia) PMID:19357398 PMID:18408718
- TOMM7: green, (biallelic; Garg-Mishra progeroid syndrome, MIM# 620601) PMID:36299998 PMID:36282599
- TOMM70: amber, (biallelic; Mitochondrial disease, MONDO:0044970, TOMM70-related) PMID:31907385
- TOP3A: green, (biallelic; Microcephaly, growth restriction, and increased sister chromatid exchange 2, MIM# 618097; Progressive external ophthalmoplegia with mitochondrial DNA deletions,) PMID:30057030 PMID:33631320
- TPK1: green, (biallelic; Thiamine metabolism dysfunction syndrome 5 (episodic encephalopathy type), MIM# 614458) PMID:22152682 PMID:33626592
- TPMT: red, (biallelic; {Thiopurines, poor metabolism of, 1} 610460)
- TPP1: green, (biallelic; Ceroid lipofuscinosis, neuronal, 2, MIM# 204500; MONDO:0008769) PMID:9295267 PMID:18684116
- TRAK1: green, (biallelic; Epileptic encephalopathy, early infantile, 68, MIM# 618201) PMID:28940097 PMID:28364549
- TRAPPC11: amber, (biallelic; Muscular dystrophy, limb-girdle, autosomal recessive 18 MIM# 615356) PMID:23830518 PMID:26322222
- TRAPPC9: green, (biallelic; Intellectual developmental disorder, autosomal recessive 13	MIM#613192)
- TREX1: green, (both monoallelic and biallelic; Aicardi-Goutieres syndrome 1, dominant and recessive, MIM#	225750; Disorder of nucleotide metabolism); (both monoallelic and biallelic; Disorder of nucleotide metabolism; Aicardi-Goutieres syndrome 1, dominant and recessive, MIM# 225750) PMID:21937424 PMID:17357087
- TRIM37: green, (biallelic; Mulibrey nanism, MIM# 253250) PMID:10888877 PMID:12754710
- TRIP11 (thyroid hormone receptor interactor 11): red, (biallelic) PMID:29872333 PMID:20089971
- TRIT1: green, (biallelic; Combined oxidative phosphorylation deficiency 35, MIM#617873) PMID:32088416 PMID:24901367
- TRMT10A: green, (biallelic; Microcephaly, short stature, and impaired glucose metabolism 1, 616033) PMID:34541035 PMID:24204302
- TRMT10C: green, (biallelic; Combined oxidative phosphorylation deficiency 30, MIM# 616974) PMID:27132592 PMID:33886802
- TRMT5: green, (biallelic; Combined oxidative phosphorylation deficiency 26, MIM# 616539) PMID:26189817 PMID:35342985
- TRMU (tRNA mitochondrial 2-thiouridylase): green, (biallelic; Liver failure, transient infantile, MIM# 613070) PMID:19732863
- TRNT1: green, (biallelic; Retinitis pigmentosa and erythrocytic microcytosis, MIM# 616959; Sideroblastic anemia with B-cell immunodeficiency, periodic fevers, and developmental delay, MI) PMID:25193871 PMID:23553769
- TRPM6: green, (biallelic; Hypomagnesemia 1, intestinal MONDO:0011176, Disorders of magnesium metabolism) PMID:23942199
- TSFM: green, (biallelic; Combined oxidative phosphorylation deficiency 3, MIM# 610505) PMID:25037205 PMID:22499341
- TTC19: green, (biallelic; Mitochondrial complex III deficiency, nuclear type 2, MIM#615157) PMID:21278747 PMID:23532514
- TTPA: green, (biallelic; Ataxia with isolated vitamin E deficiency MIM#277460; disorders of vitamins and cofactors) PMID:27604308 PMID:7719340 | red, (biallelic; familial isolated deficiency of vitamin E MONDO:0010188; Other disorders of vitamin metabolism)
- TUFM: green, (biallelic; Combined oxidative phosphorylation deficiency 4, OMIM #610678; MONDO:0012534) PMID:28132884 PMID:26741492
- TUSC3: green, (biallelic; Mental retardation, autosomal recessive 7, MIM# 611093, MONDO:0012615; TUSC3-CDG (Disorders of protein N-glycosylation)) PMID:18452889 PMID:18455129
- TWNK: green, (both monoallelic and biallelic; Mitochondrial DNA depletion syndrome 7 (hepatocerebral type) 271245; Perrault syndrome 5 616138) PMID:32234020 PMID:18593709
- TXN2 (thioredoxin 2): amber, (biallelic; Combined oxidative phosphorylation deficiency 29, MIM# 616811) PMID:26626369 PMID:12529397
- TXNIP: green, (biallelic; Metabolic disease MONDO:0005066, TXNIP-related) PMID:41116060 PMID:30755400
- TYMP: green, (biallelic; Mitochondrial DNA depletion syndrome 1 (MNGIE type), MIM# 603041) PMID:9924029 PMID:14757860
- TYR: green, (biallelic; oculocutaneous albinism type 1 MONDO:0018135) PMID:2511845 PMID:32411182
- UBIAD1: green, (monoallelic; Schnyder corneal dystrophy MONDO:0007374 MIM#611632; Other disorders of vitamin metabolism)
- UGGT1: green, (biallelic; Congenital disorder of glycosylation, type IICC, MIM# 621381)
- UGT1A1: green, (biallelic; Bilirubin UDP-glucuronosyltransferase 1 deficiency (Disorders of bile acid metabolism and transport); Crigler-Najjar syndrome, type I 218800); (biallelic; Disorders of haem degradation and bilirubin metabolism; Crigler-Najjar syndrome type 1 MONDO:0021020, Crigler-Najjar syndrome type 2 MONDO:0011725) PMID:26595536
- UMPS: green, (biallelic; Orotic aciduria, MIM#	258900); (biallelic; Orotic aciduria, MIM# 258900) PMID:33489760 PMID:9042911
- UNC13A: red, (monoallelic; Monogenic diabetes, MONDO:0015967, UNC13A-related) PMID:40011789
- UNG: green, (biallelic; hyper-IgM syndrome type 5 MONDO:0011971; Disorders of ectonucleotide and nucleic acid metabolism) PMID:12958596 PMID:23585684
- UPB1: green, (biallelic; Beta-ureidopropionase deficiency MONDO:0013164; Disorders of pyrimidine metabolism) PMID:24526388 PMID:1796483; (biallelic; Beta-ureidopropionase deficiency, MIM#	613161) PMID:27604308 PMID:24526388
- UQCC2: green, (biallelic; Mitochondrial complex III deficiency, nuclear type 7 - MIM#615824) PMID:24385928 PMID:28804536
- UQCC3: amber, (biallelic; Mitochondrial complex III deficiency, nuclear type 9, MIM# 616111) PMID:25008109 PMID:28804536
- UQCRB: green, (biallelic; Mitochondrial complex III deficiency, nuclear type 3, MIM# 615158) PMID:23281071 PMID:28275242
- UQCRC2: green, (biallelic; Mitochondrial complex III deficiency, nuclear type 5, MIM# 615160) PMID:28275242 PMID:23281071
- UQCRFS1: green, (biallelic; Mitochondrial Complex III deficiency; lactic acidosis) PMID:31883641
- UQCRH: amber, (biallelic; Mitochondrial complex III deficiency, nuclear type 11, MIM#620137) PMID:34750991
- UQCRQ: amber, (biallelic; Mitochondrial complex III deficiency, nuclear type 4, MIM# 615159) PMID:18439546
- UROC1: amber, (biallelic; Urocanase deficiency, MIM#276880) PMID:19304569 PMID:30619714; (biallelic; urocanic aciduria MONDO:0010167) PMID:19304569 PMID:30619714
- UROD: green, (monoallelic; Porphyria cutanea tarda (Porphyrias with erosive photodermatosis)) PMID:9792863
- UROS: green, (biallelic; Porphyrias with erosive photodermatosis; Porphyria, congenital erythropoietic 263700) PMID:8829650 PMID:28334762
- VARS2: green, (biallelic; Combined oxidative phosphorylation deficiency 20; OMIM #615917) PMID:24827421 PMID:25058219
- VCP: green, (monoallelic; inclusion body myopathy with Paget disease of bone and frontotemporal dementia MONDO:0000507; Disorders of mitochondrial protein quality control) PMID:29884839 PMID:35273561
- VDR: green, (biallelic; vitamin D-dependent rickets, type 2A MONDO:0010186, Other disorders of vitamin metabolism)
- VIPAS39: green, (biallelic; Arthrogryposis, renal dysfunction, and cholestasis 2, MIM#	613404) PMID:22753090 PMID:26808426
- VKORC1: green, (biallelic; vitamin K-dependent clotting factors, combined deficiency of, type 2 MONDO:0011837; Other disorders of vitamin metabolism) PMID:14765194
- VMA12: green, (biallelic; Congenital disorder of glycosylation, type IIp	MIM# 616829) PMID:26833330 PMID:29321044
- VMA21: green, (x-linked; Myopathy, X-linked, with excessive autophagy (MIM#310440)) PMID:27916343 PMID:25809233
- VMA22: green, (biallelic; Congenital disorder of glycosylation, type IIo (MIM# 	616828)) PMID:26833332
- VPS13C: green, (biallelic; Early-onset Parkinson disease-23, MIM# 616840) PMID:26942284
- VPS13D: green, (biallelic; Spinocerebellar ataxia, autosomal recessive 4, MIM# 607317) PMID:29604224 PMID:29518281
- VPS16 (VPS16 core subunit of CORVET and HOPS complexes): green, (biallelic; mucopolysaccharidosis-like disorder, VPS16-related MONDO#0100365) PMID:33938619 PMID:34013567
- VPS33A (VPS33A core subunit of CORVET and HOPS complexes): green, (biallelic; Mucopolysaccharidosis-plus syndrome (MIM#617303)) PMID:28013294 PMID:27547915
- VPS33B: green, (biallelic; Arthrogryposis, renal dysfunction, and cholestasis 1, MIM#	208085) PMID:16896922
- WARS2 (tryptophanyl tRNA synthetase 2, mitochondrial): green, (biallelic; Parkinsonism-dystonia 3, childhood-onset, MIM# 619738; Neurodevelopmental disorder, mitochondrial, with abnormal movements and lactic acidosis, with or without ) PMID:29120065 PMID:31970218
- WDR45: green, (x-linked; Neurodegeneration with brain iron accumulation 5, MIM#	300894) PMID:23176820; (x-linked; Disorders of autophagy; X-linked complex neurodevelopmental disorder MONDO:0100148) PMID:38465922 PMID:29884839
- WFS1: green, (both monoallelic and biallelic; Wolfram-like syndrome, autosomal dominant, 614296; Wolfram syndrome, 222300) PMID:27185633 PMID:27217304
- WRN: green, (biallelic; Werner syndrome, MIM# 277700; MONDO:0010196) PMID:28476236 PMID:8602509
- XDH: green, (biallelic; xanthinuria type I MONDO:0010209; Disorders of purine metabolism) PMID:32071838 PMID:29723117
- XPNPEP3: green, (biallelic; Nephronophthisis-like nephropathy 1 MONDO:0013163) PMID:32660933 PMID:20179356 | red, (biallelic; Nephronophthisis-like nephropathy 1 MIM#613159) PMID:20179356 PMID:25778941
- XYLT1: green, (biallelic; Desbuquois dysplasia 2, MIM# 615777; Baratela-Scott syndrome) PMID:30554721 PMID:24581741
- XYLT2: green, (biallelic; Spondyloocular syndrome MIM# 605822) PMID:26027496 PMID:26987875
- YARS2: green, (biallelic; Myopathy, lactic acidosis, and sideroblastic anaemia 2 MIM# 613561; sideroblastic anaemia) PMID:24430573 PMID:24344687
- YIPF5: green, (biallelic; Microcephaly, epilepsy, and diabetes syndrome 2 , MIM#619278) PMID:33164986
- YME1L1: amber, (biallelic; Optic atrophy 11 MIM#617302; Mitochondrial disease, MONDO:0044970, YME1L1-related) PMID:30544562 PMID:27495975
- ZBTB20: green, (monoallelic; Primrose syndrome MONDO:0009798; Primrose syndrome (tall stature, macrocephaly, intellectual disability, disturbed behaviour, unusual facial features, diabetes,) PMID:20644156 PMID:27061120
- ZFP57: green, (biallelic; Diabetes mellitus, transient neonatal, 1, MIM#601410) PMID:18622393 PMID:27075368
- ZFYVE26: green, (biallelic; Disorders of autophagy; hereditary spastic paraplegia 15 MONDO:0010044) PMID:36029068 PMID:34130600
- ZMPSTE24: green, (both monoallelic and biallelic; Mandibuloacral dysplasia with type B lipodystrophy, 608612; Familial partial lipodystrophy, MONDO:0020088) PMID:11923874 PMID:22718200
- ZNF143: amber, (biallelic; methylmalonic aciduria and homocystinuria MONDO:0016826) PMID:27349184 PMID:33845046
- ZNF808: green, (biallelic; Pancreatic agenesis 3, MIM# 620991)
